immunodeficiency-centromeric instability-facial anomalies syndrome 1
Mus musculus, Rat Genome Database disease ontology annotations

An immunodeficiency-centromeric instability-facial anomalies syndrome characterized by autosomal recessive inheritance, facial dysmorphism and immunoglobulin deficiency of lymphocytes that has material basis in homozygous or compound heterozygous mutation in the DNMT3B gene on chromosome 20q11.2.

Identifier: DOID:0090008
Synonyms: CENTROMERIC INSTABILITY OF CHROMOSOMES 1,9 AND 16 AND IMMUNODEFICIENCY; CIID; ICF1; ICF syndrome 1; IMMUNE DEFICIENCY, VARIABLE, WITH CENTROMERIC INSTABILITY OF CHROMOSOMES 1, 9, AND 16
Parent terms: is a immunodeficiency-centromeric instability-facial anomalies syndrome
Evidence codes: IAGP association of genotype and phenotype; ISO sequence orthology

Genes annotated directly (1):
- Dnmt3b (DNA methyltransferase 3B): IAGP from MouseDO; ISO from OMIM; ISO from ClinVar PMID:10588719; 1 more
